Phenotype: abnormally decreased volume of heart
Species: Xenopus laevis
Database: Xenbase phenotype annotations
Description: Abnormal(ly) decreased volume of heart (Temporary definition).
Identifier: XPO:0115352

Genes whose perturbation gives this phenotype (2):
- sh3bgr.S (SH3 domain binding glutamate-rich protein S homeolog): morpholino injection PMID:26116879
- sh3bgr.L (SH3 domain binding glutamate-rich protein L homeolog): morpholino injection PMID:26116879
